STX11 (Homo sapiens): relations recorded in MSigDB transcription factor motif sets

STX11 has its expression controlled by ETS1; ETS2; ETV7; IRF1; IRF7; JUN; LEF1; MAZ; POU3F2; SP1.